Gene set: ISWI-type complex
Species: Homo sapiens
Database: Enrichr library Jensen COMPARTMENTS
Set type: proteins located in a subcellular compartment
Resource: http://compartments.jensenlab.org/

Genes (9):
BAZ1A, BPTF, CECR2, CHRAC1, HMGXB4, RBBP4, RSF1, SMARCA1, SMARCA5
